# Amyotrophic lateral sclerosis type 4

Organism: Homo sapiens
Source: Orphanet rare diseases and associated genes

A rare genetic motor neuron disease characterized by late childhood- or adolescent-onset of slowly progressive, severe, distal limb muscle weakness and wasting, in association with pyramidal signs, normal sensation, and absence of bulbar involvement, leading to degeneration of motor neurons in the brain and spinal cord.

Associated genes (1):
- SETX (senataxin): disease-causing germline mutation(s), PMID:15106121 PMID:15478096

Identifier: ORPHA:357043
Parent terms: is a Genetic motor neuron disease; is a Genetic neurodegenerative disease; is a Rare neurodegenerative disease
